Set: Abnormal Primordial Germ Cell Morphology MP:0008391
Species: Mus musculus
Database: Enrichr library MGI Mammalian Phenotype Level 4 2024
Set type: genes associated with a phenotype
Resource: http://www.informatics.jax.org/

Genes (9):
Bmp8b Cbfa2t2 Ctdnep1 Kit Kitl Ldb1 Mad2l2 Prdm14 Zfp296
